NDC1 (Homo sapiens): relations recorded in curated interaction databases

NDC1 interacts with AAAS (BioGRID) [PMID 33961781]; ABHD14A (BioGRID) [PMID 33961781]; AKAP1 (BioGRID) [PMID 34079125]; ALK (IntAct/BioGRID) [PMID 35384245]; APLNR (IntAct/BioGRID) [PMID 28514442, 33961781]; ARF6 (BioGRID) [PMID 34079125]; ARL1 (BioGRID) [PMID 35844135]; ATG2A (IntAct) [PMID 31412244]; ATP2A1 (BioGRID) [PMID 34079125]; B3GAT1 (BioGRID) [PMID 34079125]; BCAP31 (BioGRID) [PMID 34079125]; BIRC3 (BioGRID) [PMID 30948266]; BRCA1 (BioGRID) [PMID 26831064]; C3AR1 (IntAct/BioGRID) [PMID 28514442, 33961781]; C3orf52 (BioGRID) [PMID 33961781]; C9orf78 (BioGRID) [PMID 35241646]; CA9 (BioGRID) [PMID 28692057]; CANX (IntAct/BioGRID) [PMID 29568061, 35271311]; CCDC8 (BioGRID) [PMID 24711643]; CDC42 (BioGRID) [PMID 31871319]; CEP135 (BioGRID) [PMID 34079125]; CFTR (IntAct) [PMID 36012204]; CIAO1 (BioGRID) [PMID 37689310]; CIT (BioGRID) [PMID 31586073]; CKAP4 (BioGRID) [PMID 34079125].
NDC1 interacts with CLCA2 (IntAct/BioGRID) [PMID 28514442]; CLEC4E (BioGRID) [PMID 34709727]; CLPP (BioGRID) [PMID 32628020]; CMTM5 (BioGRID) [PMID 33961781]; COPA (BioGRID) [PMID 35271311]; COPB2 (BioGRID) [PMID 35271311]; COPE (BioGRID) [PMID 35271311]; CRELD1 (BioGRID) [PMID 33961781]; CTDNEP1 (IntAct/BioGRID) [PMID 27880917]; CXADR (BioGRID) [PMID 34079125]; CXCR4 (BioGRID) [PMID 33961781]; CYP2C9 (BioGRID) [PMID 34079125]; DERL1 (BioGRID) [PMID 34079125]; DHFR2 (BioGRID) [PMID 34079125]; DNAJC1 (BioGRID) [PMID 33957083]; DNAJC25 (BioGRID) [PMID 33957083]; DPEP1 (IntAct/BioGRID) [PMID 28514442]; DTX2 (BioGRID) [PMID 35198878]; EBAG9 (BioGRID) [PMID 34079125]; EGLN3 (BioGRID) [PMID 26972000]; ELOVL5 (BioGRID) [PMID 34079125]; EMD (BioGRID) [PMID 34079125]; EMP3 (BioGRID) [PMID 33961781]; EPHA8 (IntAct/BioGRID) [PMID 35384245]; ERGIC1 (BioGRID) [PMID 34079125].
NDC1 interacts with ERGIC2 (BioGRID) [PMID 34079125]; ERGIC3 (IntAct/BioGRID) [PMID 26186194, 28514442]; EVC2 (IntAct/BioGRID) [PMID 26638075]; FKBP8 (BioGRID) [PMID 32877691]; GDPD5 (IntAct/BioGRID) [PMID 28514442]; GJA1 (BioGRID) [PMID 34079125]; GJD3 (BioGRID) [PMID 34079125]; GNAI3 (IntAct/BioGRID) [PMID 26186194, 28514442, 33961781]; GPR12 (BioGRID) [PMID 33961781]; H4C1 (BioGRID) [PMID 30804502]; H4C11 (BioGRID) [PMID 30804502]; H4C12 (BioGRID) [PMID 30804502]; H4C13 (BioGRID) [PMID 30804502]; H4C14 (BioGRID) [PMID 30804502]; H4C15 (BioGRID) [PMID 30804502]; H4C16 (BioGRID) [PMID 30804502]; H4C2 (BioGRID) [PMID 30804502]; H4C3 (BioGRID) [PMID 30804502]; H4C4 (BioGRID) [PMID 30804502]; H4C5 (BioGRID) [PMID 30804502]; H4C6 (BioGRID) [PMID 30804502]; H4C8 (BioGRID) [PMID 30804502]; H4C9 (BioGRID) [PMID 30804502]; HNF4A (BIND) [PMID 14988562]; HSCB (IntAct/BioGRID) [PMID 28380382].
NDC1 interacts with HSD17B11 (BioGRID) [PMID 34079125]; HSD3B7 (BioGRID) [PMID 34079125]; HTR1B (BioGRID) [PMID 33961781]; IFI16 (BioGRID) [PMID 25693804]; IGF1R (IntAct/BioGRID) [PMID 35384245]; IGHM (BioGRID) [PMID 33961781]; IL27RA (IntAct/BioGRID) [PMID 28514442]; INSR (IntAct/BioGRID) [PMID 35384245]; IPPK (IntAct/BioGRID) [PMID 28514442, 33961781]; IRF7 (BioGRID) [PMID 35792897]; JTB (BioGRID) [PMID 33961781]; KPNB1 (IntAct/BioGRID) [PMID 26496610]; KRAS (IntAct/BioGRID) [PMID 30194290, 34079125]; LAMP1 (BioGRID) [PMID 34079125]; LAMP2 (BioGRID) [PMID 34079125]; LAMP3 (BioGRID) [PMID 34079125]; LMAN1 (BioGRID) [PMID 34079125]; LMBR1L (BioGRID) [PMID 31073040]; LMNA (BioGRID) [PMID 32344865, 34079125]; LMNB1 (BioGRID) [PMID 34079125, 35271311]; LNPK (BioGRID) [PMID 34079125]; LPAR1 (BioGRID) [PMID 26186194]; LRRC55 (BioGRID) [PMID 33961781]; LRRC59 (BioGRID) [PMID 34079125]; LRRTM1 (IntAct/BioGRID) [PMID 28514442, 33961781].
NDC1 interacts with LYPD3 (BioGRID) [PMID 26186194]; MAPRE1 (BioGRID) [PMID 35271311]; MARCKS (BioGRID) [PMID 34079125]; MDFI (BioGRID) [PMID 33961781]; MUSK (IntAct/BioGRID) [PMID 35384245]; MYC (BioGRID) [PMID 36424410]; NKX2-1 (BioGRID) [PMID 28192407]; NRAS (IntAct/BioGRID) [PMID 30194290]; NTRK3 (IntAct/BioGRID) [PMID 35384245]; NUP107 (IntAct/BioGRID) [PMID 26496610]; NUP153 (IntAct/BioGRID) [PMID 26496610]; NUP155 (BioGRID) [PMID 34079125]; NUP35 (BioGRID) [PMID 24927568, 32344865, 33961781]; NUP58 (IntAct/BioGRID) [PMID 26496610]; NUP93 (HPRD) [PMID 16600873]; OBSL1 (BioGRID) [PMID 24711643]; ONECUT1 (BIND) [PMID 14988562]; OPALIN (BioGRID) [PMID 33961781]; OTULINL (BioGRID) [PMID 31056421]; P2RY6 (IntAct/BioGRID) [PMID 30833792]; PANX1 (BioGRID) [PMID 34079125]; PCDH10 (BioGRID) [PMID 33961781]; PCDHGC4 (BioGRID) [PMID 33961781]; PIGH (BioGRID) [PMID 33961781]; PLEKHA4 (BioGRID) [PMID 31091453].
NDC1 interacts with PRKN (BioGRID) [PMID 35256949]; PTPN1 (BioGRID) [PMID 32877691]; PXMP2 (BioGRID) [PMID 34079125]; RAB11A (BioGRID) [PMID 34079125]; RAB2A (BioGRID) [PMID 34079125]; RAB35 (BioGRID) [PMID 34079125]; RAB3B (BioGRID) [PMID 34079125]; RAB4A (BioGRID) [PMID 34079125]; RAB5A (BioGRID) [PMID 34079125]; RAB5C (BioGRID) [PMID 34079125]; RAB7A (BioGRID) [PMID 34432599]; RAB9A (BioGRID) [PMID 34079125]; RAC1 (BioGRID) [PMID 31871319]; RAC2 (BioGRID) [PMID 31871319]; RAC3 (BioGRID) [PMID 31871319]; RAN (BioGRID) [PMID 35271311]; REEP5 (BioGRID) [PMID 34079125]; RHBDD1 (BioGRID) [PMID 31177093, 36857408]; RHOA (BioGRID) [PMID 31871319]; RHOB (BioGRID) [PMID 34079125]; RHOC (BioGRID) [PMID 31871319]; RHOD (BioGRID) [PMID 31871319]; RHOF (BioGRID) [PMID 31871319]; RHOG (BioGRID) [PMID 31871319]; RHOH (BioGRID) [PMID 31871319].
NDC1 interacts with RHOJ (BioGRID) [PMID 31871319]; RHOT2 (BioGRID) [PMID 32877691]; RND2 (BioGRID) [PMID 31871319]; RNF4 (BioGRID) [PMID 29180619]; RNF43 (BioGRID) [PMID 34702444]; RPN1 (BioGRID) [PMID 34079125]; RPN2 (BioGRID) [PMID 34079125]; RPUSD3 (BioGRID) [PMID 32877691]; SAAL1 (BioGRID) [PMID 33961781]; SAR1B (BioGRID) [PMID 35844135]; SCAP (BioGRID) [PMID 33961781]; SCGB2A1 (BioGRID) [PMID 33961781]; SEC61B (BioGRID) [PMID 34079125]; SEC62 (BioGRID) [PMID 34079125]; SEC63 (BioGRID) [PMID 33957083]; SEH1L (IntAct/BioGRID) [PMID 26496610]; SEPTIN12 (IntAct) [PMID 25775403]; SLC15A3 (IntAct/BioGRID) [PMID 30833792]; SLC25A46 (BioGRID) [PMID 32877691]; SLC25A51 (BioGRID) [PMID 32877691]; SLC39A4 (IntAct/BioGRID) [PMID 26186194, 28514442, 33961781]; SLC7A1 (IntAct/BioGRID) [PMID 28514442]; SPINT2 (BioGRID) [PMID 26186194]; SSR1 (BioGRID) [PMID 34079125]; ST7 (BioGRID) [PMID 29395067].
NDC1 interacts with STIM1 (BioGRID) [PMID 34079125]; STX4 (BioGRID) [PMID 34079125]; STX6 (BioGRID) [PMID 34079125]; STX7 (BioGRID) [PMID 34079125]; SYNE3 (BioGRID) [PMID 34079125]; SYVN1 (BioGRID) [PMID 31056421]; TCTN2 (IntAct/BioGRID) [PMID 26638075]; TCTN3 (IntAct/BioGRID) [PMID 26638075]; TGOLN2 (BioGRID) [PMID 35696571]; TIPARP (BioGRID) [PMID 35439318]; TMEM169 (BioGRID) [PMID 33961781]; TMEM17 (IntAct/BioGRID) [PMID 26638075]; TMEM192 (BioGRID) [PMID 33545068]; TMEM216 (IntAct/BioGRID) [PMID 26638075]; TMEM9 (BioGRID) [PMID 33961781]; TMPO (BioGRID) [PMID 34079125]; TMPRSS11B (BioGRID) [PMID 34709727]; TMPRSS2 (BioGRID) [PMID 34709727]; TMPRSS4 (BioGRID) [PMID 34709727]; TMT1A (BioGRID) [PMID 34079125]; TNFRSF8 (IntAct/BioGRID) [PMID 28514442]; TRIM67 (BioGRID) [PMID 36215168]; TSPAN15 (BioGRID) [PMID 33961781]; TSPAN5 (IntAct/BioGRID) [PMID 26186194, 28514442, 33961781]; TTYH1 (BioGRID) [PMID 33961781].
NDC1 interacts with UBC (BioGRID) [PMID 23314748]; UBE2I (IntAct/BioGRID) [PMID 26496610]; UNC93B1 (IntAct/BioGRID) [PMID 30833792]; UPK1A (IntAct/BioGRID) [PMID 28514442]; WEE1 (BioGRID) [PMID 36736316]; YIPF5 (BioGRID) [PMID 35271311]; ZNRF4 (IntAct/BioGRID) [PMID 28514442, 33961781].
NDC1 is in a complex with AAAS (IntAct) [PMID 12791264, 14681455, 23090414, 24315095, 26416747, 27016207 and 3 more]; AHCTF1 (IntAct) [PMID 12791264, 14681455, 23090414, 24315095, 26416747, 27016207 and 3 more]; GLE1 (IntAct) [PMID 12791264, 14681455, 23090414, 24315095, 26416747, 27016207 and 3 more]; NUP107 (IntAct) [PMID 12791264, 14681455, 23090414, 24315095, 26416747, 27016207 and 3 more]; NUP133 (IntAct) [PMID 12791264, 14681455, 23090414, 24315095, 26416747, 27016207 and 3 more]; NUP153 (IntAct) [PMID 12791264, 14681455, 23090414, 24315095, 26416747, 27016207 and 3 more]; NUP155 (IntAct) [PMID 12791264, 14681455, 23090414, 24315095, 26416747, 27016207 and 3 more]; NUP160 (IntAct) [PMID 12791264, 14681455, 23090414, 24315095, 26416747, 27016207 and 3 more]; NUP188 (IntAct) [PMID 12791264, 14681455, 23090414, 24315095, 26416747, 27016207 and 3 more]; NUP205 (IntAct) [PMID 12791264, 14681455, 23090414, 24315095, 26416747, 27016207 and 3 more]; NUP210 (IntAct) [PMID 12791264, 14681455, 23090414, 24315095, 26416747, 27016207 and 3 more]; NUP214 (IntAct) [PMID 12791264, 14681455, 23090414, 24315095, 26416747, 27016207 and 3 more]; NUP35 (IntAct) [PMID 12791264, 14681455, 23090414, 24315095, 26416747, 27016207 and 3 more]; NUP37 (IntAct) [PMID 12791264, 14681455, 23090414, 24315095, 26416747, 27016207 and 3 more]; NUP42 (IntAct) [PMID 12791264, 14681455, 23090414, 24315095, 26416747, 27016207 and 3 more]; NUP43 (IntAct) [PMID 12791264, 14681455, 23090414, 24315095, 26416747, 27016207 and 3 more]; NUP50 (IntAct) [PMID 12791264, 14681455, 23090414, 24315095, 26416747, 27016207 and 3 more]; NUP54 (IntAct) [PMID 12791264, 14681455, 23090414, 24315095, 26416747, 27016207 and 3 more]; NUP58 (IntAct) [PMID 12791264, 14681455, 23090414, 24315095, 26416747, 27016207 and 3 more]; NUP62 (IntAct) [PMID 12791264, 14681455, 23090414, 24315095, 26416747, 27016207 and 3 more]; NUP85 (IntAct) [PMID 12791264, 14681455, 23090414, 24315095, 26416747, 27016207 and 3 more]; NUP88 (IntAct) [PMID 12791264, 14681455, 23090414, 24315095, 26416747, 27016207 and 3 more]; NUP93 (IntAct) [PMID 12791264, 14681455, 23090414, 24315095, 26416747, 27016207 and 3 more]; POM121 (IntAct) [PMID 12791264, 14681455, 23090414, 24315095, 26416747, 27016207 and 3 more]; RAE1 (IntAct) [PMID 12791264, 14681455, 23090414, 24315095, 26416747, 27016207 and 3 more].
NDC1 is in a complex with RANBP2 (IntAct) [PMID 12791264, 14681455, 23090414, 24315095, 26416747, 27016207 and 3 more]; SEC13 (IntAct) [PMID 12791264, 14681455, 23090414, 24315095, 26416747, 27016207 and 3 more]; SEH1L (IntAct) [PMID 12791264, 14681455, 23090414, 24315095, 26416747, 27016207 and 3 more]; TPR (IntAct) [PMID 12791264, 14681455, 23090414, 24315095, 26416747, 27016207 and 3 more].